Set: B Cell Marrow CL:0000236
Species: Mus musculus
Database: Enrichr library Tabula Muris
Set type: marker genes of a cell type
Resource: https://tabula-muris.ds.czbiohub.org/

Genes (86):
Ablim1, Acp5, Akap12, Arl5c, Atp1b1, Bach2, Bank1, Bcl7a, Blk, Blnk, Btg1, Ccr7, Cd19, Cd2, Cd22, Cd37, Cd38, Cd55, Cd72, Cd74, Cd79a, Cd79b, Cecr2, Chchd10, Chst3,
Cnn3, Cplx2, Cpm, Dennd5b, Dok3, Dusp2, Ebf1, Edaradd, Ets1, Fcrl1, Fcrla, Filip1l, Foxo1, Foxp1, Glcci1, Grap, Hvcn1, Ifi209, Ikzf3, Irf4, Irf8, Jund, Klf2, Ly6d, Ly86, Map3k1,
Ms4a1, Mtss1, Myl4, Myo1e, Cnp, Id3, Pafah1b3, Pax5, Pik3c2b, Pkig, Plekha2, Pou2af1, Ppp1r16b, Prkcb, Ptp4a3, Ptprcap, Rag1, Ralgps2, S1pr1, Sbk1, Sdc4, Sema4b, Slamf6, Slamf7, Snn,
Snx2, Spib, St6gal1, Syk, Syvn1, Tnfrsf13c, Trib2, Unc93b1, Vpreb3, Zfp36l1
